Organism: Homo sapiens
Source: Enrichr library BioPlex 2017
Set type: proteins that physically interact with the named protein or belong to its complex
Resource: http://bioplex.hms.harvard.edu/

Genes (14):
CDH5, ERP44, FHL5, GPR156, JMJD6, LMO2, LZTS2, PRUNE2, PSG9, SALL2, TRIM44, TTLL7, XAGE1A, ZNF232

Set: ZMYM1
